protein-glutamate O-methyltransferase activity
Mus musculus, Gene Ontology annotations

Catalysis of the reaction: S-adenosyl-L-methionine + protein L-glutamate = S-adenosyl-L-homocysteine + protein L-glutamate 5-methyl ester; this reaction is the methylation of peptidyl-L-glutamate to form peptidyl-L-glutamate 5-methyl ester.

Identifier: GO:0008983
Synonyms: protein glutamate O-methylase activity; protein glutamate O-methyltransferase activity
Parent terms: is a S-adenosylmethionine-dependent methyltransferase activity; is a protein carboxyl O-methyltransferase activity
Aspect: molecular function
Evidence codes: ISS sequence or structural similarity

Genes annotated directly (1):
- Dcph1 (damage control phosphatase 1): enables, ISS
